CTP synthase activity (GO:0003883)
Mus musculus, miEAA, GO Annotations indirect mature

microRNAs (6):
mmu-miR-1195, mmu-miR-3089-5p, mmu-miR-376c-3p, mmu-miR-5135, mmu-miR-758-3p, mmu-miR-804
